autosomal dominant intellectual developmental disorder 46
Homo sapiens, Alliance of Genome Resources disease annotations

An autosomal dominant intellectual developmental disorder that has material basis in heterozygous mutation in the KCNQ5 gene on chromosome 6q14.

Identifier: DOID:0080237
Synonyms: autosomal dominant mental retardation 46; INTELLECTUAL DISABILITY, AUTOSOMAL DOMINANT 46; KCNQ5-RELATED CONDITION; MRD46
Parent terms: is a autosomal dominant intellectual developmental disorder
Evidence codes: IAGP association of genotype and phenotype

Associated genes (1):
- KCNQ5 (potassium voltage-gated channel subfamily Q member 5): implicated, IAGP
